Organism: Caenorhabditis elegans
Source: WormEnrichr library Coexpression Predicted GO Biological Process 2018
Set type: genes predicted for the term from their co-expression with genes already linked to it

Genes (104):
- zif-1 (Zinc finger-interacting factor 1)
- bath-42 (BTB and MATH domain-containing protein 42)
- sel-10 (F-box/WD repeat-containing protein sel-10)
- smgl-2 (ATP-dependent RNA helicase DHX34)
- ify-1 (Securin-like protein)
- let-99 (Protein let-99)
- tlk-1 (Protein kinase domain-containing protein;Serine/threonine-protein kinase tousled-like 1)
- gld-3 (Defective in germ line development protein 3)
- zyg-12 (Zygote defective protein 12)
- set-9 (Histone-lysine N-methyltransferase set-9)
- tdp-1 (Tar DNA-binding protein homolog 1)
- rpa-1 (putative replication factor A 73 kDa subunit)
- K12D12.5 (RNase H domain-containing protein)
- mcm-7 (DNA replication licensing factor MCM7)
- meg-4 (J domain-containing protein)
- cdc-25.1 (M-phase inducer phosphatase cdc-25.1)
- npp-3 (Nuclear Pore complex Protein)
- sep-1 (Separin homolog sep-1)
- hcp-1 (HoloCentric chromosome binding Protein)
- lex-1 (Tat-binding homolog 7)
- drp-1 (Dynamin-1-like protein drp-1)
- him-17 (High Incidence of Males (increased X chromosome loss))
- rpn-2 (26S proteasome non-ATPase regulatory subunit 1)
- fbxl-2 (F-box domain-containing protein)
- ulp-2 (Ubiquitin-like protease 2;Ubiquitin-like protease family profile domain-containing protein)
- wee-1.3 (Membrane-associated tyrosine- and threonine-specific cdc2-inhibitory kinase wee-1.3)
- act-2 (Actin-2)
- npp-10 (Nuclear pore complex protein Nup98)
- crml-1 (CARMIL pleckstrin homology domain-containing protein)
- npp-11 (Nsp1_C domain-containing protein)
- ect-2 (Protein ECT2)
- cpb-3 (Cytoplasmic polyadenylation element-binding protein 3)
- ubq-1 (Ubiquitin-related)
- tim-1 (Protein timeless homolog)
- imb-2 (Importin N-terminal domain-containing protein)
- sun-1 (Sun domain-containing protein 1)
- ari-1.4 (Ariadne domain-containing protein;RBR-type E3 ubiquitin transferase)
- icp-1 (Inner centromere protein ARK-binding domain-containing protein)
- mre-11 (Double-strand break repair protein mre-11)
- meg-3 (uncharacterized protein)
- wdr-5.1 (WD repeat-containing protein wdr-5.1)
- npp-8 (Nucleoporin Nup133/Nup155-like C-terminal domain-containing protein;Nucleoporin Nup133/Nup155-like N-terminal domain-containing protein;Nucleoporin_N domain-containing protein)
- pcn-1 (Proliferating cell nuclear antigen)
- hsr-9 (Protein hsr-9)
- tftc-3 (TPR_REGION domain-containing protein)
- cyk-4 (Rac GTPase-activating protein 1)
- orc-5 (Origin recognition complex subunit 5 C-terminal domain-containing protein)
- tba-1 (Tubulin alpha chain)
- slc-17.2 (putative transporter slc-17.2)
- glp-1 (glp-1/Notch intracellular domain)
- hcp-2 (HoloCentric chromosome binding Protein)
- npp-19 (Nucleoporin NUP35)
- aspm-1 (Calponin-homology (CH) domain-containing protein)
- nasp-2 (Tetratricopeptide SHNi-TPR domain-containing protein)
- czw-1 (Centromere/kinetochore protein zw10 homolog)
- hcf-1 (Host cell factor homolog hcf-1)
- swsn-2.2 (SWI/SNF chromatin-remodeling accessory subunit 2)
- isw-1 (Chromatin-remodeling complex ATPase chain isw-1)
- rpn-9 (26S proteasome non-ATPase regulatory subunit 13)
- eri-1 (3'-5' exonuclease eri-1)
- nos-1 (Nanos-type domain-containing protein)
- patr-1 (Protein PAT1 homolog 1)
- mes-1 (Protein mes-1)
- orc-1 (Origin recognition complex subunit 1)
- pash-1 (DRBM domain-containing protein)
- hira-1 (Protein HIRA;Protein HIRA-like C-terminal domain-containing protein)
- gpd-1 (Glyceraldehyde-3-phosphate dehydrogenase 1)
- npp-15 (Nuclear pore complex protein 15)
- scc-1 (Sister chromatid cohesion protein 1)
- efl-1 (E2F/DP family winged-helix DNA-binding domain-containing protein)
- mex-1 (C3H1-type domain-containing protein)
- lin-53 (putative histone-binding protein lin-53)
- mes-4 (Histone-lysine N-methyltransferase mes-4)
- spd-2 (Spindle-defective protein 2)
- ntl-2.2 (NOT2/NOT3/NOT5 C-terminal domain-containing protein)
- spd-5 (Spindle-defective protein 5)
- pold-1 (DNA polymerase delta catalytic subunit)
- lrr-1 (PIF1/LRR1 pleckstrin homology domain-containing protein)
- ifet-1 (Translational repressor ifet-1)
- mcm-10 (Protein MCM10 homolog)
- srgp-1 (Rho-GAP domain-containing protein)
- spt-16 (FACT complex subunit spt-16)
- ani-1 (Anillin-like protein 1)
- apc-1 (Anaphase-promoting complex subunit 1)
- T16G12.6 (Exportin-T)
- npp-21 (TPR_MLP1_2 domain-containing protein)
- cdk-1 (Cyclin-dependent kinase 1)
- cec-3 (Chromo domain-containing protein cec-3)
- fzy-1 (WD repeat-containing protein fzy-1)
- cku-70 (Ku domain-containing protein)
- msh-2 (DNA mismatch repair proteins mutS family domain-containing protein)
- dsh-2 (DiSHevelled related)
- ergo-1 (Piwi domain-containing protein;Piwi-like protein ergo-1)
- lin-5 (Spindle apparatus protein lin-5)
- slx-1 (Structure-specific endonuclease subunit SLX1 homolog)
- npp-5 (Nuclear pore complex protein 5)
- rcor-1 (REST corepressor rcor-1)
- zen-4 (Kinesin-like protein)
- nop-1 (Pseudocleavage protein nop-1)
- mcm-4 (DNA replication licensing factor mcm-4)
- rnr-1 (Ribonucleoside-diphosphate reductase large subunit)
- plk-1 (Serine/threonine-protein kinase plk-1)
- pole-1 (DNA polymerase epsilon catalytic subunit)
- tba-2 (Tubulin alpha-2 chain)

Gene list: spindle assembly (GO:0051225)
